Cm-atrial, Heart
Mus musculus, singleCellBase

Papers: A cellular atlas of Pitx2- dependent cardiac development
Tissue: Heart

Markers, PMID 31201182 (1):
Kcna5
